# TG(20:4(5Z,8Z,11Z,14Z)/18:3(6Z,9Z,12Z)/20:5(5Z,8Z,11Z,14Z,17Z))

Organism: Homo sapiens
Source: Harmonizome dataset HMDB Metabolites of Enzymes
Set type: metabolite
Association: protein-metabolite associations by manual literature curation
Measurement: association by literature curation

Genes (34):
CPT1A LIPE CPT1B PNLIPRP1 LIPF APOE LIPC CES1 MGLL CEL APOA5 DGAT2 APOB APOA4 PNLIP MOGAT1 P4HB PNPLA3 APOC3 LIPG PNPLA4 MTTP LPL PLB1 PNLIPRP2
MOGAT3 CETP APOA1 DGAT1 MOGAT2 LIPA CPT2 SLC27A1 CD36

Link: http://www.hmdb.ca/metabolites/HMDB54195
